Organism: Homo sapiens
Source: ChEA3 tissue library, colon
Content: genes co-expressed with the factor in samples of this tissue

Co-expressed genes (300):
OR7D2, PKD1L2, SEC14L6, AP4S1, KIF6, CTCFL, RP11-455G16.1, MCF2L2, ST8SIA5, CCDC30, SLC7A14, HNRNPA1P54, POTEC, ZNF382, MTRFR, KLRD1, ZNF471, ADCY2, SCRG1, CFAP221, TOGARAM2, AC008072.1, FBXO48, ERVW-1, SSTR2,
SLFN12L, KIR3DX1, OPA3, EPPIN, FAM228B, INO80C, EFCAB6, DRC8, KCNA7, PLEKHD1, ZNF626, CLN5, HTN1, RP5-1000K24.2, FBXO15, ZFP82, FBXO40, LDHAL6CP, OLA1P3, FGF13, OPRM1, CYB5R5, ZC3H11D, CCDC122, CFAP69,
GALR1, MGAT4C, PPP5D1P, TMEM213, GPR137C, CFAP251, STRC, CYP46A1, ZYG11A, CACNA1A, CHST12, TMPRSS11B, CTD-2554C21.2, PRDM14, SPATA6L, FAM110D, ZNF542P, AC008132.13, ZNF99, RP11-44F14.1, GOLGA8IP, AGBL1, RILPL1, MAGI2, AP002962.1,
ZNF445, CCDC144A, NXNL2, GLB1L3, ZNF233, TTC7B, TRAPPC3L, CCDC169, SLC1A6, KCNV1, SPTLC3, RPS4XP5, KIN, PCDHA4, DSCAM, NPFFR1, ACBD7, MYO15A, ASPA, WTIP, SV2C, ADAM32, DELEC1, PINLYP, TNFRSF9,
SRARP, EFHC1, XKR5, TCF23, CIMIP5, ADGRD2, SFXN2, UNC80, ZNF780A, ANKRD30A, YWHAQP5, AP003068.18, SNTG1, EML6, SAG, CNDP1, CDH7, GADL1, INTU, C2orf92, PGBD4, CACNB4, NANOG, C1orf167, GLIPR1L2,
L2HGDH, ZNF480, ZFP42, ZNF419, USP8, C2orf81, TMEM116, HRH4, TRIM73, SLC25A45, SLC22A2, ZNF891, TCTN1, NFX1, PAAF1, KCNB1, ATP5F1AP10, APOL4, PARP15, ADAMTS16, GTF2IP7, L3MBTL4, SRD5A1, CSMD3, RP11-484L7.2,
SLC24A2, TIGD1, ZNF333, SULT1C5P, LCLAT1, PLA2G4D, RDH16, TCAF2, GRM6, RP11-169L17.3, C12orf60, CCDC144BP, LIN28A, PCDH15, A2ML1, CFAP107, SCAND2P, TCEANC2, KYNU, HTRA4, TTC34, IQCF3, FYB2, ZNF225, NTRK3,
DENND2C, STK33, ETFBKMT, CASP14, RGSL1, ZKSCAN3, ZNF835, SLC27A5, UNC13C, GCSAML, TRPM1, BSND, MAS1, ZNF493, ZDHHC15, TPTE, ALG11, CDC20B, SHISA9, TMC2, ANKLE1, ZNF527, VWA5B1, ZNF667, ANKRD18B,
ZSCAN30, CYP4F8, ZNF37BP, ZNF826P, PCDHGA8, TERB1, RP11-111M22.2, DNM1P46, TBC1D7, MORN3, FAM47E, MOBP, EFCAB12, CFAP74, HYDIN, NEGR1, CCL16, CATSPERG, WHAMMP2, CEP126, POU5F2, FAM241A, CPAMD8, CTD-2206N4.4, TMEM78,
PLA2G2C, AKR1B15, KCNMB3, TPTEP1, MTO1, SCD5, LINC02898, PPIAL4G, CCDC38, TECRL, HINFP, SLC4A5, RP11-574M7.1, SLC19A4P, TPH2, RP11-362F19.2, RP11-74M13.4, SLC4A8, RP11-597G23.1, DYNAP, PGBD2, SLC35E3, ZNF37A, ZNF774, FAM221A,
TRMT9B, FRRS1L, MEIOC, MPPED2, ZNF791, AP006285.1, AP006285.2, CTB-167G5.6, PDZD7, ZNF483, AL023806.1, RHD, SLC36A3, CYP1A2, CORIN, TPRXL, KCNG4, CYB5R4, NOS1, TEX35, ZNF716, ZNF562, ZNF470, LGI1, SFT2D3,
NOX5, ZNF26, WHAMMP3, MYLK3, SZT2, TMPRSS12, CREG2, AC016712.1, C8orf34, FGF12, CPN2, DNMT3A, CA5B, SLITRK5, SLC16A10, EFCAB3, SLC12A3, ZNF583, PTGIR, SCLY, FAM153B, TMEM192, RP11-354K4.1, BTBD7P1, ZFP14

Transcription factor: ZNF568 (zinc finger protein 568)
